microRNA set: ovarian follicle development (GO:0001541)
Species: Rattus norvegicus
Database: miEAA, GO Annotations indirect mature

microRNAs (18):
rno-let-7a-5p, rno-miR-1-3p, rno-miR-146a-5p, rno-miR-150-5p, rno-miR-15b-5p, rno-miR-16-5p, rno-miR-18a-5p, rno-miR-193b-3p, rno-miR-203a-3p, rno-miR-21-3p, rno-miR-21-5p, rno-miR-221-5p, rno-miR-29a-3p, rno-miR-29b-3p, rno-miR-34a-5p, rno-miR-433-3p, rno-miR-450a-5p, rno-miR-98-5p
